# developmental maturation

Organism: Rattus norvegicus
Source: Gene Ontology annotations
Aspect: biological process
Further genes annotated only to more specific terms: 329
Evidence codes: IEA electronic annotation; IEP expression pattern

A developmental process, independent of morphogenetic (shape) change, that is required for an anatomical structure, cell or cellular component to attain its fully functional state.

Genes annotated directly (2):
- Dlg4 (discs large MAGUK scaffold protein 4): involved in, IEA
- Map1b (microtubule-associated protein 1B): involved in, IEP PMID:12002439

Identifier: GO:0021700
Parent terms: is a developmental process
Child terms with annotated genes: synaptic vesicle maturation (28); pigment granule maturation (10); synapse maturation (22); anatomical structure maturation (277)
